GO term: poly(U) RNA binding
Species: Arabidopsis thaliana
Database: Gene Ontology annotations
Description: Binding to a sequence of uracil residues in an RNA molecule.
Identifier: GO:0008266
Synonyms: poly(U) binding
Parent terms: is a poly-pyrimidine tract binding
Aspect: molecular function
Evidence codes: IDA direct assay; IEA electronic annotation

Genes annotated directly (21):
- AT1G16800 (P-loop containing nucleoside triphosphate hydrolases superfamily protein): enables, IDA PMID:17511964
- AT1G71280 (DEA(D/H)-box RNA helicase family protein): enables, IDA PMID:17511964
- AT2G07698 (ATPase, F1 complex, alpha subunit protein): enables, IDA PMID:17511964
- AT2G37220 (RNA-binding (RRM/RBD/RNP motifs) family protein): enables, IDA PMID:17511964; IEA
- AT5G08690 (ATP synthase alpha/beta family protein): enables, IDA PMID:17511964
- ATB' GAMMA (Protein phosphatase 2A regulatory B subunit family protein): enables, IDA PMID:17511964
- CP29 (chloroplast RNA-binding protein 29): enables, IDA PMID:17511964; IEA
- CP31B (chloroplast RNA-binding protein 31B): enables, IDA PMID:17511964; IEA
- CSP41A (chloroplast stem-loop binding protein of 41 kDa): enables, IDA PMID:17511964
- FNR1 (ferredoxin-NADP[+]-oxidoreductase 1): enables, IDA PMID:17511964; IEA
- FNR2 (ferredoxin-NADP[+]-oxidoreductase 2): enables, IDA PMID:17511964; IEA
- GLCAK (glucuronokinase G): enables, IDA PMID:17511964
- HPR (hydroxypyruvate reductase): enables, IDA PMID:17511964
- PSBO1 (PS II oxygen-evolving complex 1): enables, IDA PMID:17511964; IEA
- PSBO2 (photosystem II subunit O-2): enables, IDA PMID:17511964; IEA
- PSBP-1 (photosystem II subunit P-1): enables, IDA PMID:17511964
- RBP31 (31-kDa RNA binding protein): enables, IDA PMID:17511964; IEA
- RFNR1 (root FNR 1): enables, IEA
- RFNR2 (root FNR 2): enables, IEA
- RPL4 (ribosomal protein L4): enables, IDA PMID:17511964
- SHM1 (serine transhydroxymethyltransferase 1): enables, IDA PMID:17511964
